Organism: Homo sapiens
Source: Enrichr library Rummagene transcription factors
Set type: gene sets mined from supplementary tables of open-access papers
Resource: https://rummagene.com/

Genes (157):
ARHGDIB, SMYD1, PTGES3L, PYGM, CYP26C1, CKM, AHSG, PSAPL1, EDN1, LMOD2, TAGLN, IGFBP3, HSPB3, ATP1B1, SLC25A4, XIRP1, NPPA, PPP1R1A, MYBPC3, TRIM69, CASQ1, LRRN4, SOST, NKX2-3, SOX7,
NKX3-1, ANKRD1, POPDC2, GIMAP4, RRAD, MYL3, TMEM100, TCIM, GNG11, HSPB2, NOG, RBM24, CLDN5, DNAJB2, TNNT2, KRT7, CDKN1A, ENO3, KLF2, HOXB2, CRYAB, SLC30A3, F2RL2, DDIT4L, PPP1R3C,
KCNH2, ACTC1, ZNF467, HOXB9, MAFB, MYL9, NPY, CD93, SERTM2, FITM1, NKX2-5, FITM2, DLX5, TNNI1, SERPINA1, OTX1, MYL4, CSRP3, CD34, ADPRHL1, DEPP1, EEF1A2, ACTA2, CLEC14A, TPPP3,
PKIA, NDRG2, INKA1, TNNC1, PRR15, CRH, STING1, LRRC10, S1PR1, COX4I2, LGI4, CMTM5, APOBEC2, NKX2-6, SOX18, ISL1, STOM, TACSTD2, GDF2, COX6A2, DES, ESAM, ANXA1, SPEG, LMO2,
TPM1, CSRP1, CLDN9, TFAP2A, PLVAP, DOK4, FBXL22, LRRC4, FABP1, PTGES, HRC, TGFBI, MYH6, TP53INP2, TCAP, SCARF1, HEY1, MYL7, SMPX, CORO6, DUSP26, TYROBP, SMTNL2, HACD1, CNN1,
OSR1, HAND2, FABP3, CYP1A1, NR2F2, HSPB7, APOC3, LDB3, RBP4, HSPB8, TFPI2, CCDC69, DACT3, CREM, AFP, G0S2, COL2A1, TNNI3, ZNF503, KCNIP2, EMC10, POPDC3, CRIP2, ATP6V0E2, GJA4,
ITGB1BP2, SOD3, TBX2, COXFA4L2, SNTA1, CITED4, TRIM55

Gene list: PMC6420765-12864 2019 5550 MOESM5 ESM.xlsx-D4 Vs D9-Unnamed 2 CENPX
Study: PMC6420765
